Organism: Rattus norvegicus
Source: Alliance of Genome Resources disease annotations
Evidence codes: IEA electronic annotation

Associated genes (2):
- Rnf113a1 (ring finger protein 113A1): implicated via orthology, IEA based on RNF113A (Hsa)
- Rnf113a2 (ring finger protein 113A2): implicated via orthology, IEA based on RNF113A (Hsa)

Disease: nonphotosensitive trichothiodystrophy 5
A nonphotosensitive trichothiodystrophy characterized by sparse and brittle hair, facial dysmorphism, global developmental delays, growth deficiency, hypogonadism, and structural brain abnormalities that has material basis in hemizygous mutation in the RNF113A gene on chromosome Xq24.
Identifier: DOID:0111868
Synonyms: RNF113A-RELATED CONDITION; TTD5
Parent terms: is a X-linked dominant disease; is a nonphotosensitive trichothiodystrophy
